Organism: Homo sapiens
Source: Alliance of Genome Resources disease annotations
Evidence codes: IAGP association of genotype and phenotype

Associated genes (1):
- RUSC2 (RUN and SH3 domain containing 2): implicated, IAGP

Disease: autosomal recessive intellectual developmental disorder 61
An autosomal recessive intellectual developmental disorder that has material basis in homozygous mutation in the RUN and SH3 domain containing 2 gene (RUSC2) on chromosome 9p13.
Identifier: DOID:0080239
Synonyms: Alwadei syndrome; autosomal recessive mental retardation 61; INTELLECTUAL DISABILITY, AUTOSOMAL RECESSIVE 61; MRT61
Parent terms: is a autosomal recessive intellectual developmental disorder
